# esophageal carcinoma

Organism: Xenopus tropicalis
Source: Alliance of Genome Resources disease annotations
Evidence codes: IEA electronic annotation

A esophageal cancer that has material basis in abnormally proliferating cells derives from epithelial cells.

Associated genes (9):
- acod1 (aconitate decarboxylase 1): marker via orthology, IEA based on ACOD1 (Hsa)
- akt1 (AKT serine/threonine kinase 1): implicated via orthology, IEA based on AKT1 (Hsa)
- grb7 (growth factor receptor bound protein 7): marker via orthology, IEA based on GRB7 (Hsa)
- htra1 (htra serine peptidase 1): marker via orthology, IEA based on HTRA1 (Hsa)
- htra4 (htra serine peptidase 4): marker via orthology, IEA based on HTRA1 (Hsa)
- jak2 (Janus kinase 2 (a protein tyrosine kinase)): implicated via orthology, IEA based on JAK2 (Hsa)
- slc7a5 (solute carrier family 7 member 5): marker via orthology, IEA based on SLC7A5 (Hsa)
- stat3 (signal transducer and activator of transcription 3 gene 1): implicated via orthology, IEA based on STAT3 (Hsa)
- stat3.2 (signal transducer and activator of transcription 3, gene 2): implicated via orthology, IEA based on STAT3 (Hsa)

Further genes annotated to more specific terms (142):
abl1, arid1a, atm, axin1, azin1, bcl2, becn1, birc2, bmi1, bmp6, brca1, brca2, ca12, calr, casp8, cbx8, cdc5l, cdkn2b, chrna5, chrna7, chrnb4, clptm1l, col14a1, ctsb, cxcl2,
cxcl8a, cxcl8a.2, cxcl8b.2, cxcr4, cyp19a1, cyp1a1, cyp1b1, cyp24a1, cyp26a1, dab2ip, dcc, dpp4, efnb2, egfr, ehmt1, ehmt2, emx2, epb41l3, ephb4, erbb4, ercc1, ezh2, fanca, fap, fas,
fat1, fes, fgfr4, foxa1, foxp1, fubp1, ghrl, gpx3, gpx7, gstm1, gstt1, hoxb7, idh2, junb, kat2b, kdm4c, kdm5b, kdm6a, kdr, kmt2c, kmt2d, krt17, krt7, LOC100489735, LOC100490385,
LOC100490728, LOC100491214, LOC100491547, LOC101730710, LOC116406716, lzts1, map3k1, mbd4, mgmt, mhc1-uaa, mhc1-uba1.2, mhc1-uba12, mhc1-uba13, mhc1-uba13.3, mhc1-uba13.4, mhc1-uba16, mhc1-uba16.2, mhc1-uba16.3, mhc1-uba2.2, mhc1-uba4, mhc1-uba5, mhc1-uba6, mhc1-uba7.6, mhc1-uca, mhc1-uda,
mlh1, mmp1, mmp14, mmp2, mmp9.2, msh2, nos3, pagr1, pbx3, ptch1, ptger2, ptger3, ptger4, ptges, ptgs1, ptgs2, ptprt, rictor, runx1, runx2, runx3, setd5, slc16a10, slc1a5, slc67a1,
smo, socs1, sod2, spen, sult1a1, tap1, tap2, tert, tet2, tet3, tgfbr2, tnfrsf10b, tp53, vdr, wwox, xpo1, xrcc1

Identifier: DOID:1107
Synonyms: cancer of esophagus; cancer of oesophagus; carcinoma of esophagus; carcinoma of oesophagus; esophageal carcinoma, somatic
Parent terms: is a carcinoma; is a esophageal cancer
Child terms with annotated genes: esophagus squamous cell carcinoma (116); esophagus adenocarcinoma (41); esophagus small cell carcinoma (1)
